Organism: Sus scrofa
Source: Gene Ontology annotations
Aspect: biological process
Evidence codes: IEA electronic annotation

Genes annotated directly (1):
- NEMF (nuclear export mediator factor): involved in, IEA

GO term: CAT tailing
The C-terminal elongation of 60S-anchored stalled nascent polypeptide chains with untemplated alanine and threonine tails (CAT tails). CAT tails participate in the recognition of stalled nascent chains by the ribosome quality control system.
Identifier: GO:0140708
Parent terms: is a cytoplasmic translational elongation; part of rescue of stalled cytosolic ribosome; part of ribosome-associated ubiquitin-dependent protein catabolic process
